NRAS (Homo sapiens): relations recorded in curated interaction databases

NRAS interacts with AAAS (IntAct/BioGRID) [PMID 30194290]; ABCC1 (BioGRID) [PMID 30442766, 30639242]; ABCC5 (IntAct/BioGRID) [PMID 30194290, 30639242]; ABCD3 (IntAct/BioGRID) [PMID 30194290]; ABCE1 (BioGRID) [PMID 30442766]; ABHD12 (IntAct/BioGRID) [PMID 30194290]; ABHD5 (IntAct/BioGRID) [PMID 28514442, 33961781]; ACLY (BioGRID) [PMID 35831314]; ACSL3 (IntAct/BioGRID) [PMID 30194290]; ACSL4 (IntAct/BioGRID) [PMID 30194290]; ACVR1 (BIND/HPRD) [PMID 15761153]; ADAM9 (IntAct/BioGRID) [PMID 30194290]; ADD1 (BioGRID) [PMID 30442766]; ADD2 (BioGRID) [PMID 30442766, 30639242]; ADD3 (IntAct/BioGRID) [PMID 30194290, 30442766, 30639242]; ADGRE5 (IntAct/BioGRID) [PMID 28514442]; ADRA1B (BioGRID) [PMID 30639242]; AFAP1L2 (BioGRID) [PMID 30639242]; AFDN (IntAct/BioGRID) [PMID 12808105, 30194290]; AGAP1 (BioGRID) [PMID 30639242]; AGR2 (BioGRID) [PMID 30575818]; AHCYL1 (IntAct/BioGRID) [PMID 30194290, 30639242]; AKAP12 (IntAct/BioGRID) [PMID 30194290]; AKAP5 (IntAct/BioGRID) [PMID 30194290]; AKT1 (IntAct/BioGRID) [PMID 24412244].
NRAS interacts with ALDH3A2 (IntAct/BioGRID) [PMID 30194290]; ALDOB (IntAct/BioGRID) [PMID 24412244]; AMER2 (BioGRID) [PMID 30639242]; ANKRD13C (IntAct) [PMID 30194290]; ANKRD26 (IntAct/BioGRID) [PMID 30194290]; ANKRD50 (IntAct/BioGRID) [PMID 30194290]; ANLN (BioGRID) [PMID 31586073]; ANO10 (IntAct/BioGRID) [PMID 30194290]; ANXA1 (BioGRID) [PMID 30442766]; ANXA11 (IntAct) [PMID 34591642]; ANXA13 (BioGRID) [PMID 30442766]; ANXA7 (IntAct) [PMID 34591642]; AOPEP (IntAct/BioGRID) [PMID 24412244]; APBB1 (IntAct/BioGRID) [PMID 30194290, 30639242]; APLP2 (IntAct/BioGRID) [PMID 30194290]; APP (IntAct/BioGRID) [PMID 30194290]; ARAF (IntAct/BioGRID) [PMID 29777862, 30194290, 32296183, 34591642]; ARF1 (IntAct/BioGRID) [PMID 30194290]; ARF4 (IntAct/BioGRID) [PMID 30194290]; ARF6 (IntAct/BioGRID) [PMID 30194290]; ARFGAP1 (IntAct/BioGRID) [PMID 30194290]; ARFGEF2 (BioGRID) [PMID 30639242]; ARHGAP1 (IntAct/BioGRID) [PMID 30194290]; ARHGAP17 (BioGRID) [PMID 35831314]; ARHGAP4 (HPRD) [PMID 10655059].
NRAS interacts with ARL13B (IntAct/BioGRID) [PMID 30194290, 30639242]; ARL6IP5 (IntAct/BioGRID) [PMID 30194290]; ATG2B (IntAct/BioGRID) [PMID 30194290]; ATG9A (IntAct/BioGRID) [PMID 30194290]; ATL1 (IntAct/BioGRID) [PMID 30194290]; ATP1A1 (IntAct/BioGRID) [PMID 30194290]; ATP2B1 (IntAct/BioGRID) [PMID 30194290, 30442766, 30639242]; ATP2B4 (IntAct/BioGRID) [PMID 30194290, 30442766]; ATP6AP2 (IntAct/BioGRID) [PMID 30194290]; ATP7A (BioGRID) [PMID 30442766]; AUP1 (IntAct/BioGRID) [PMID 30194290]; AURKB (IntAct/BioGRID) [PMID 30194290]; BAIAP2 (IntAct/BioGRID) [PMID 30194290, 30442766]; BAIAP2L1 (BioGRID) [PMID 30639242]; BCAP31 (IntAct/BioGRID) [PMID 30194290]; BCL2 (HPRD) [PMID 10490827]; BCL2L13 (IntAct/BioGRID) [PMID 30194290]; BICD1 (BioGRID) [PMID 30639242]; BLTP1 (BioGRID) [PMID 30639242]; BLZF1 (IntAct/BioGRID) [PMID 30194290]; BMPR2 (IntAct/BioGRID) [PMID 30194290]; BRAF (IntAct/DIP/BioGRID) [PMID 7499408, 9368069, 21478863, 27034005, 30194290, 30639242 and 3 more]; BRK1 (BioGRID) [PMID 30442766]; BSDC1 (IntAct/BioGRID) [PMID 30194290]; BSG (IntAct/BioGRID) [PMID 30194290, 30442766, 30639242].
NRAS interacts with BTK (BioGRID) [PMID 30442766]; BZW2 (IntAct/BioGRID) [PMID 28514442]; C2CD2L (IntAct/BioGRID) [PMID 30194290]; C2orf72 (BioGRID) [PMID 30639242]; C5orf15 (IntAct/BioGRID) [PMID 30194290]; CACHD1 (IntAct/BioGRID) [PMID 30194290]; CADM1 (IntAct) [PMID 30194290]; CADM4 (BioGRID) [PMID 30639242]; CAMLG (IntAct) [PMID 30194290]; CANT1 (BioGRID) [PMID 30639242]; CANX (IntAct) [PMID 30194290]; CARMIL1 (BioGRID) [PMID 30639242]; CARMIL2 (BioGRID) [PMID 30639242]; CBARP (BioGRID) [PMID 30639242]; CBL (BioGRID) [PMID 29665313]; CCDC180 (IntAct/BioGRID) [PMID 24412244]; CCDC47 (IntAct/BioGRID) [PMID 30194290]; CCDC88A (IntAct/BioGRID) [PMID 30194290]; CCNB2 (IntAct) [PMID 30194290]; CCNY (IntAct/BioGRID) [PMID 30194290]; CCP110 (IntAct/BioGRID) [PMID 30194290]; CD276 (IntAct/BioGRID) [PMID 30194290]; CD2AP (BioGRID) [PMID 22939629]; CD44 (BioGRID) [PMID 30639242]; CD46 (IntAct/BioGRID) [PMID 30194290, 35831314].
NRAS interacts with CD9 (BioGRID) [PMID 35271311]; CDC34 (BioGRID) [PMID 29564676]; CDC42 (IntAct) [PMID 30194290]; CDC42BPA (IntAct/BioGRID) [PMID 30194290, 30639242]; CDC42BPB (BioGRID) [PMID 30639242]; CDC42EP1 (IntAct/BioGRID) [PMID 30194290, 30639242]; CDC42EP2 (BioGRID) [PMID 30639242]; CDC42EP4 (IntAct/BioGRID) [PMID 30194290, 30639242]; CDCA3 (IntAct/BioGRID) [PMID 30194290, 30442766, 30639242]; CDK16 (IntAct/BioGRID) [PMID 30194290]; CDK4 (IntAct) [PMID 30194290]; CDK5 (IntAct/BioGRID) [PMID 30194290]; CDKAL1 (IntAct/BioGRID) [PMID 30194290]; CELSR2 (BioGRID) [PMID 30639242]; CEMIP2 (IntAct/BioGRID) [PMID 30194290, 30639242]; CENPM (BioGRID) [PMID 33961781]; CEP104 (IntAct/BioGRID) [PMID 30194290]; CFTR (IntAct) [PMID 36012204]; CHCHD3 (IntAct/BioGRID) [PMID 30194290, 30639242]; CHMP6 (IntAct) [PMID 30194290]; CHMP7 (IntAct) [PMID 30194290]; CISD1 (IntAct/BioGRID) [PMID 30194290]; CISD2 (IntAct/BioGRID) [PMID 30194290]; CKAP4 (IntAct/BioGRID) [PMID 30194290]; CLCC1 (IntAct/BioGRID) [PMID 30194290].
NRAS interacts with CLCN2 (BioGRID) [PMID 30639242]; CLCN7 (IntAct/BioGRID) [PMID 30194290, 30639242]; CNNM3 (IntAct/BioGRID) [PMID 30194290, 30442766]; CNP (IntAct/BioGRID) [PMID 30194290]; COL16A1 (BioGRID) [PMID 30639242]; COMT (BioGRID) [PMID 35831314]; COQ8B (IntAct) [PMID 34591642]; CORO1C (BioGRID) [PMID 30442766]; CORO2A (IntAct/BioGRID) [PMID 24412244]; CPD (IntAct/BioGRID) [PMID 30194290, 30639242]; CPNE8 (IntAct/BioGRID) [PMID 30194290, 30639242]; CSNK1G2 (BioGRID) [PMID 30639242]; CSNK1G3 (IntAct/BioGRID) [PMID 30194290]; CSPG4 (BioGRID) [PMID 30639242]; CTDSP1 (BioGRID) [PMID 30639242]; CTNNA1 (IntAct) [PMID 30194290]; CTNNAL1 (IntAct/BioGRID) [PMID 30194290]; CTNNB1 (IntAct/BioGRID) [PMID 30194290]; CTNND1 (IntAct/BioGRID) [PMID 30194290, 30639242]; CUX1 (IntAct/BioGRID) [PMID 30194290]; CXADR (IntAct/BioGRID) [PMID 30194290]; CYB5B (IntAct/BioGRID) [PMID 30194290]; CYB5R1 (IntAct/BioGRID) [PMID 30194290]; CYFIP1 (BioGRID) [PMID 30442766]; CYLC2 (IntAct/BioGRID) [PMID 24412244].
NRAS interacts with CYP51A1 (IntAct/BioGRID) [PMID 30194290]; DAB2IP (BioGRID) [PMID 30639242]; DAG1 (IntAct/BioGRID) [PMID 30194290, 30639242]; DCBLD1 (IntAct/BioGRID) [PMID 30194290]; DCBLD2 (BioGRID) [PMID 30639242]; DCUN1D3 (IntAct/BioGRID) [PMID 30194290, 30639242]; DDRGK1 (IntAct/BioGRID) [PMID 30194290]; DEPDC1B (IntAct/BioGRID) [PMID 30194290, 30639242]; DEPTOR (BioGRID) [PMID 30639242]; DHCR7 (IntAct/BioGRID) [PMID 30194290]; DHFR (IntAct/BioGRID) [PMID 30194290]; DHRS7 (IntAct/BioGRID) [PMID 30194290]; DLG1 (BioGRID) [PMID 30442766, 30639242]; DLGAP4 (IntAct/BioGRID) [PMID 30194290]; DNAJB1 (IntAct/BioGRID) [PMID 18230642, 18624398]; DNAJC1 (IntAct/BioGRID) [PMID 30194290]; DNM1L (IntAct/BioGRID) [PMID 30194290]; DOCK7 (BioGRID) [PMID 30639242]; DOCK8 (BioGRID) [PMID 30442766]; DRG1 (IntAct) [PMID 30194290]; DSC2 (IntAct/BioGRID) [PMID 30194290, 30639242]; DSC3 (IntAct/BioGRID) [PMID 30194290]; DSG2 (IntAct/BioGRID) [PMID 30194290, 30639242]; E2F4 (BioGRID) [PMID 35253629]; ECE1 (IntAct/BioGRID) [PMID 30194290].
NRAS interacts with ECPAS (IntAct/BioGRID) [PMID 30194290]; EEF1A1 (IntAct/BioGRID) [PMID 18230642, 18624398]; EFNB1 (IntAct/BioGRID) [PMID 30194290]; EFNB2 (IntAct/BioGRID) [PMID 30194290]; EFNB3 (IntAct/BioGRID) [PMID 30194290]; EFR3A (IntAct/BioGRID) [PMID 30194290]; EFR3B (IntAct/BioGRID) [PMID 30194290]; EGFR (IntAct/BioGRID) [PMID 30194290]; EHBP1 (BioGRID) [PMID 30639242]; EHBP1L1 (BioGRID) [PMID 30442766, 30639242]; EHD1 (IntAct/BioGRID) [PMID 30194290, 30442766, 30639242]; EI24 (IntAct/BioGRID) [PMID 30194290]; EIF2S3 (IntAct/BioGRID) [PMID 30194290]; EIF3F (IntAct/BioGRID) [PMID 30194290]; ELAVL1 (BioGRID) [PMID 19322201]; ELMOD3 (BioGRID) [PMID 30639242]; EMC7 (IntAct) [PMID 30194290]; EMC8 (IntAct) [PMID 30194290]; EMD (IntAct) [PMID 30194290]; EPB41 (BioGRID) [PMID 30442766]; EPB41L1 (BioGRID) [PMID 30442766]; EPB41L2 (IntAct/BioGRID) [PMID 30194290, 30442766]; EPB41L3 (IntAct/BioGRID) [PMID 30194290]; EPB41L5 (IntAct/BioGRID) [PMID 30194290, 30639242]; EPHA2 (IntAct/BioGRID) [PMID 30194290, 30639242].
NRAS interacts with EPHA3 (IntAct/BioGRID) [PMID 30194290, 30639242]; EPHA7 (BioGRID) [PMID 30639242]; EPN2 (IntAct) [PMID 30194290]; ERBIN (BioGRID) [PMID 30442766]; ERCC6L (BioGRID) [PMID 30639242]; ESR1 (IntAct/BioGRID) [PMID 31527615]; ESR2 (BioGRID) [PMID 29509190]; ESYT1 (IntAct/BioGRID) [PMID 30194290]; ESYT2 (IntAct/BioGRID) [PMID 30194290, 30639242]; ETFA (IntAct/BioGRID) [PMID 30194290]; EXD2 (IntAct) [PMID 34591642]; EXOC1 (BioGRID) [PMID 30442766]; EXOC4 (IntAct/BioGRID) [PMID 30194290]; F11R (IntAct/BioGRID) [PMID 30194290, 30442766]; FAF2 (IntAct/BioGRID) [PMID 30194290]; FAM114A2 (IntAct/BioGRID) [PMID 30194290]; FAM131B (BioGRID) [PMID 30194290, 30442766]; FAM135A (BioGRID) [PMID 30639242]; FAM171A2 (IntAct/BioGRID) [PMID 30194290, 30639242]; FAM234A (IntAct/BioGRID) [PMID 30194290]; FAM91A1 (IntAct/BioGRID) [PMID 30194290]; FANCC (IntAct/BioGRID) [PMID 24412244]; FARP1 (BioGRID) [PMID 30639242]; FARP2 (BioGRID) [PMID 30639242]; FAT1 (BioGRID) [PMID 30639242].
NRAS interacts with FBP2 (IntAct/BioGRID) [PMID 24412244]; FBXO5 (IntAct) [PMID 30194290]; FERMT2 (BioGRID) [PMID 30639242]; FFAR1 (BioGRID) [PMID 33961781]; FGFRL1 (BioGRID) [PMID 30639242]; FHOD1 (BioGRID) [PMID 18786395]; FLOT1 (IntAct/BioGRID) [PMID 30194290]; FLVCR1 (IntAct/BioGRID) [PMID 30194290, 30442766, 30639242]; FMN2 (BioGRID) [PMID 30639242]; FMO3 (BioGRID) [PMID 33961781]; FOXP4 (IntAct/BioGRID) [PMID 25609649]; FRAT2 (IntAct/BioGRID) [PMID 24412244]; FRMD7 (BioGRID) [PMID 30639242]; FRS2 (BioGRID) [PMID 30639242]; FTSJ1 (IntAct/BioGRID) [PMID 30194290]; FUNDC2 (IntAct) [PMID 30194290]; FYB1 (BioGRID) [PMID 30639242]; GAB1 (BioGRID) [PMID 30639242]; GAB2 (BioGRID) [PMID 30442766]; GAL3ST4 (BioGRID) [PMID 30639242]; GCN1 (IntAct) [PMID 34591642]; GEN1 (IntAct/BioGRID) [PMID 30194290]; GJA1 (IntAct/BioGRID) [PMID 30194290]; GJB7 (IntAct/BioGRID) [PMID 28514442]; GJC1 (IntAct/BioGRID) [PMID 30194290, 30639242].
NRAS interacts with GNAS (IntAct/BioGRID) [PMID 30194290]; GOLGA5 (IntAct/BioGRID) [PMID 30194290, 30639242]; GOLGB1 (IntAct/BioGRID) [PMID 30194290]; GOLPH3L (IntAct) [PMID 30194290]; GOPC (BioGRID) [PMID 30639242]; GORASP2 (IntAct/BioGRID) [PMID 30194290, 30442766, 30639242]; GOSR1 (IntAct/BioGRID) [PMID 30194290]; GOSR2 (IntAct/BioGRID) [PMID 30194290]; GPR107 (IntAct/BioGRID) [PMID 30194290]; GPR141 (IntAct/BioGRID) [PMID 28514442]; GPR158 (BioGRID) [PMID 30639242]; GPR31 (IntAct) [PMID 28619714]; GPR50 (IntAct/BioGRID) [PMID 30194290]; GRB10 (IntAct/DIP) [PMID 19648926]; GRB14 (IntAct/DIP) [PMID 19648926]; GRB2 (BioGRID) [PMID 30442766]; GRK6 (IntAct/BioGRID) [PMID 30194290]; GTSF1 (BioGRID) [PMID 30442766]; GYPC (BioGRID) [PMID 30442766]; H3C13 (BioGRID) [PMID 30639242]; H3C14 (BioGRID) [PMID 30639242]; H3C15 (BioGRID) [PMID 30639242]; HAL (IntAct/BioGRID) [PMID 30194290]; HBG1 (BioGRID) [PMID 30639242]; HBZ (BioGRID) [PMID 30442766].
NRAS interacts with HCFC1 (BioGRID) [PMID 35831314]; HDLBP (BioGRID) [PMID 36244648]; HEMGN (IntAct/BioGRID) [PMID 24412244]; HEPH (BioGRID) [PMID 30442766]; HK1 (IntAct) [PMID 30194290]; HLA-A (IntAct/BioGRID) [PMID 30194290, 30639242]; HM13 (IntAct/BioGRID) [PMID 30194290]; HMOX1 (IntAct/BioGRID) [PMID 30194290]; HMOX2 (IntAct/BioGRID) [PMID 30194290, 30639242]; HNF4A (BIND) [PMID 14988562]; HRAS (IntAct/BioGRID) [PMID 30194290, 30655611]; HSD17B4 (IntAct/BioGRID) [PMID 30194290]; HSDL2 (IntAct/BioGRID) [PMID 30194290]; HSP90AB2P (BioGRID) [PMID 30442766]; HSPA8 (BioGRID) [PMID 32687490]; HYCC1 (IntAct/BioGRID) [PMID 30194290, 30639242]; HYCC2 (IntAct/BioGRID) [PMID 30194290]; IDE (BioGRID) [PMID 35831314]; IFNGR1 (IntAct/BioGRID) [PMID 30194290]; IGF2BP3 (IntAct/BioGRID) [PMID 30194290]; IGF2R (IntAct/BioGRID) [PMID 30194290, 30442766]; IL6ST (IntAct/BioGRID) [PMID 30194290]; INA (BioGRID) [PMID 30639242]; INSR (IntAct/BioGRID) [PMID 30194290]; IRS4 (IntAct/BioGRID) [PMID 30194290].
NRAS interacts with ITCH (BioGRID) [PMID 31015455]; ITGA5 (BioGRID) [PMID 30442766]; ITGA6 (IntAct/BioGRID) [PMID 30194290, 30639242]; ITGB1 (IntAct/BioGRID) [PMID 30194290, 30442766, 30639242]; ITGB6 (BioGRID) [PMID 30639242]; ITM2B (IntAct/BioGRID) [PMID 30194290]; ITM2C (IntAct/BioGRID) [PMID 30194290]; JAM3 (IntAct/BioGRID) [PMID 30194290, 30639242]; JPH1 (IntAct) [PMID 30194290]; JUP (IntAct) [PMID 30194290]; KIAA0319L (IntAct/BioGRID) [PMID 30194290, 30639242]; KIAA1549 (BioGRID) [PMID 7499408, 9368069, 27034005, 30194290, 30639242, 31015455 and 1 more]; KIDINS220 (IntAct/BioGRID) [PMID 30194290, 30639242]; KIF13B (BioGRID) [PMID 30639242]; KIRREL1 (IntAct/BioGRID) [PMID 30194290, 30639242]; KLHL38 (BioGRID) [PMID 30639242]; KLRG2 (IntAct/BioGRID) [PMID 30194290]; KPRP (IntAct) [PMID 30194290]; KRAS (IntAct/BioGRID) [PMID 30194290, 30442766, 35271311]; KTN1 (IntAct/BioGRID) [PMID 30194290]; LAMTOR1 (IntAct/BioGRID) [PMID 30194290]; LAMTOR5 (BioGRID) [PMID 30442766]; LBR (IntAct/BioGRID) [PMID 30194290]; LCP1 (BioGRID) [PMID 30442766]; LEF1 (IntAct/BioGRID) [PMID 24412244].
NRAS interacts with LEMD3 (IntAct/BioGRID) [PMID 30194290]; LETMD1 (IntAct) [PMID 34591642]; LLGL1 (IntAct/BioGRID) [PMID 30194290, 30442766, 30639242]; LMAN1 (IntAct/BioGRID) [PMID 30194290]; LNPEP (IntAct/BioGRID) [PMID 30194290, 30442766]; LNPK (IntAct/BioGRID) [PMID 30194290]; LPCAT1 (IntAct) [PMID 30194290]; LRIF1 (IntAct/BioGRID) [PMID 30194290]; LRP6 (IntAct/BioGRID) [PMID 30194290]; LRP8 (BioGRID) [PMID 30639242]; LRRC57 (IntAct/BioGRID) [PMID 30194290, 30639242]; LRRC59 (IntAct) [PMID 30194290]; LSR (IntAct/BioGRID) [PMID 30194290, 30442766]; LYN (IntAct/BioGRID) [PMID 30194290, 30442766, 30639242]; LZTR1 (IntAct/BioGRID) [PMID 30194290, 30442762, 30442766, 30639242, 31337872]; MACF1 (IntAct/BioGRID) [PMID 30194290]; MAG (BioGRID) [PMID 30639242]; MAGI1 (BioGRID) [PMID 30639242]; MAP2K2 (IntAct) [PMID 34591642]; MAP2K7 (BioGRID) [PMID 7499408]; MAP4K3 (IntAct/BioGRID) [PMID 30194290]; MAP4K4 (IntAct/BioGRID) [PMID 30194290, 30442766]; MAPK3 (BioGRID) [PMID 24412244]; MAPKAP1 (BioGRID) [PMID 30639242]; MAPKAPK3 (IntAct) [PMID 24412244].
NRAS interacts with MARCKS (IntAct/BioGRID) [PMID 30194290]; MARCKSL1 (IntAct/BioGRID) [PMID 30194290, 30442766]; MARK1 (IntAct) [PMID 30194290]; MARK2 (IntAct/BioGRID) [PMID 30194290, 30442766, 30639242]; MARK3 (IntAct/BioGRID) [PMID 30194290, 30442766, 30639242]; MARVELD2 (IntAct/BioGRID) [PMID 30194290]; MBOAT7 (IntAct/BioGRID) [PMID 30194290]; MCAM (IntAct/BioGRID) [PMID 30194290, 30639242]; MCL1 (IntAct/BioGRID) [PMID 30194290]; MDH2 (IntAct) [PMID 30194290]; MEAK7 (IntAct/BioGRID) [PMID 30194290]; MICU1 (IntAct) [PMID 34591642]; MIER1 (BioGRID) [PMID 30639242]; MINK1 (IntAct/BioGRID) [PMID 30194290, 30442766]; MMGT1 (IntAct/BioGRID) [PMID 27342126, 30194290]; MPP1 (BioGRID) [PMID 30442766]; MPP7 (IntAct/BioGRID) [PMID 30194290, 34591642]; MPZ (BioGRID) [PMID 30639242]; MPZL1 (IntAct/BioGRID) [PMID 30194290, 30442766, 30639242]; MSL1 (BioGRID) [PMID 30639242]; MSN (BioGRID) [PMID 30442766]; MTHFD2 (IntAct) [PMID 34591642]; MTM1 (IntAct) [PMID 30194290]; MTMR1 (BioGRID) [PMID 30639242]; MTMR10 (BioGRID) [PMID 30639242].
NRAS interacts with MTOR (IntAct/BioGRID) [PMID 30639242, 34591642]; MTR (IntAct/BioGRID) [PMID 30194290]; MYC (BioGRID) [PMID 36424410]; MYO1B (IntAct) [PMID 30194290]; MYRF (BioGRID) [PMID 30639242]; NAV2 (BioGRID) [PMID 30639242]; NCAM1 (IntAct/BioGRID) [PMID 30194290]; NCCRP1 (IntAct/BioGRID) [PMID 30194290]; NDC1 (IntAct/BioGRID) [PMID 30194290]; NDRG1 (IntAct/BioGRID) [PMID 30194290]; NDRG3 (IntAct/BioGRID) [PMID 30194290]; NDUFAF2 (IntAct/BioGRID) [PMID 30194290]; NECTIN1 (IntAct/BioGRID) [PMID 30194290]; NECTIN2 (IntAct/BioGRID) [PMID 30194290, 30442766, 30639242]; NECTIN3 (IntAct/BioGRID) [PMID 30194290, 30639242]; NEO1 (IntAct/BioGRID) [PMID 30194290, 30639242]; NF1 (IntAct/BioGRID) [PMID 7499408, 30194290]; NF2 (IntAct/BioGRID) [PMID 30194290, 30639242]; NHERF2 (IntAct) [PMID 30194290]; NHSL3 (IntAct/BioGRID) [PMID 30194290, 30442766]; NIBAN2 (BioGRID) [PMID 30442766]; NISCH (IntAct/BioGRID) [PMID 30194290]; NLGN4X (BioGRID) [PMID 30639242]; NOTCH1 (IntAct/BioGRID) [PMID 30194290, 30442766, 30639242]; NOTCH2 (IntAct/BioGRID) [PMID 30194290, 30639242].
NRAS interacts with NRG1 (BioGRID) [PMID 30639242]; NSDHL (IntAct/BioGRID) [PMID 30194290]; NSF (BioGRID) [PMID 30442766]; NUMB (BioGRID) [PMID 30442766]; NUMBL (BioGRID) [PMID 30442766, 30639242]; NUP155 (IntAct) [PMID 30194290]; OCLN (IntAct/BioGRID) [PMID 30194290]; ODR4 (IntAct/BioGRID) [PMID 30194290]; OMA1 (IntAct) [PMID 34591642]; OSBPL8 (IntAct/BioGRID) [PMID 30194290]; PACC1 (IntAct/BioGRID) [PMID 28514442]; PACSIN2 (BioGRID) [PMID 30639242]; PAG1 (IntAct/BioGRID) [PMID 30194290]; PAK4 (IntAct/BioGRID) [PMID 30194290, 30639242]; PALM (BioGRID) [PMID 30639242]; PANX1 (BioGRID) [PMID 30442766, 30639242]; PAPOLA (IntAct/BioGRID) [PMID 28514442]; PCDH1 (BioGRID) [PMID 30639242]; PCDH11X (BioGRID) [PMID 30639242]; PCDH18 (BioGRID) [PMID 30639242]; PCDH7 (IntAct) [PMID 30194290]; PCDH9 (IntAct/BioGRID) [PMID 30194290]; PDLIM4 (BioGRID) [PMID 30442766]; PDXDC1 (IntAct/BioGRID) [PMID 30194290, 30639242]; PEAK1 (IntAct) [PMID 30194290].
NRAS interacts with PEX11B (IntAct/BioGRID) [PMID 30194290]; PFKM (BioGRID) [PMID 35831314]; PHACTR4 (BioGRID) [PMID 30442766, 30639242]; PHB2 (IntAct) [PMID 30194290]; PHLDB1 (IntAct/BioGRID) [PMID 30194290, 30639242]; PHLDB2 (IntAct) [PMID 30194290]; PI4KA (BioGRID) [PMID 30442766]; PIEZO2 (BioGRID) [PMID 30639242]; PIGU (IntAct/BioGRID) [PMID 30194290]; PIK3CA (BioGRID/HPRD) [PMID 7820549, 30639242]; PIK3CG (BioGRID) [PMID 11136978]; PIK3R1 (IntAct) [PMID 23706742, 32814053]; PIP4P1 (IntAct/BioGRID) [PMID 30194290]; PIP5K1A (IntAct) [PMID 30194290]; PKN2 (BioGRID) [PMID 30639242]; PKP2 (IntAct) [PMID 30194290]; PKP3 (BioGRID) [PMID 30442766]; PKP4 (IntAct/BioGRID) [PMID 30194290, 30639242]; PLCB1 (IntAct/BioGRID) [PMID 30194290]; PLCD1 (BioGRID) [PMID 30442766]; PLCE1 (IntAct/BioGRID/HPRD) [PMID 16169070]; PLCH1 (IntAct/BioGRID) [PMID 30194290]; PLD3 (IntAct/BioGRID) [PMID 30194290]; PLEKHA1 (BioGRID) [PMID 30639242]; PLEKHA5 (BioGRID) [PMID 30442766].
NRAS interacts with PLEKHO1 (IntAct/BioGRID) [PMID 30194290]; PLK1 (IntAct/BioGRID) [PMID 30194290]; PLP1 (IntAct/BioGRID) [PMID 28514442]; PLPP3 (BioGRID) [PMID 30639242]; PLS3 (BioGRID) [PMID 35831314]; PLSCR1 (IntAct/BioGRID) [PMID 30194290]; PLSCR3 (IntAct/BioGRID) [PMID 30194290]; PLXNA1 (IntAct/BioGRID) [PMID 30194290]; POR (IntAct/BioGRID) [PMID 30194290]; PPFIA1 (IntAct/BioGRID) [PMID 30194290, 30639242]; PPFIBP1 (IntAct/BioGRID) [PMID 30194290, 30639242]; PPFIBP2 (BioGRID) [PMID 30639242]; PPIA (IntAct/BioGRID) [PMID 30194290]; PPIF (IntAct/BioGRID) [PMID 30194290]; PPIH (IntAct/BioGRID) [PMID 30194290]; PPP1R9A (BioGRID) [PMID 30639242]; PPP2CB (IntAct/BioGRID) [PMID 24412244]; PREB (IntAct/BioGRID) [PMID 30194290]; PRKAR1A (BioGRID) [PMID 30442766]; PRKCD (BioGRID) [PMID 35831314]; PRKCI (BioGRID) [PMID 30442766]; PRMT5 (BioGRID) [PMID 30442766]; PRPH2 (BioGRID) [PMID 33961781]; PRXL2A (IntAct/BioGRID) [PMID 30194290]; PSD3 (BioGRID) [PMID 30639242].
NRAS interacts with PSEN1 (IntAct/BioGRID) [PMID 30194290]; PSMD5 (BioGRID) [PMID 30442766]; PTAR1 (IntAct/BioGRID) [PMID 30194290]; PTK7 (IntAct/BioGRID) [PMID 30194290]; PTPN1 (IntAct/BioGRID) [PMID 30194290]; PTPRG (BioGRID) [PMID 30639242]; PTRH2 (IntAct/BioGRID) [PMID 30194290]; PXN (IntAct) [PMID 34591642]; RAB10 (IntAct) [PMID 30194290]; RAB11B (IntAct/BioGRID) [PMID 30194290, 30639242]; RAB13 (IntAct/BioGRID) [PMID 30194290, 30639242]; RAB14 (IntAct) [PMID 30194290]; RAB1A (IntAct/BioGRID) [PMID 30194290]; RAB21 (IntAct/BioGRID) [PMID 30194290]; RAB23 (IntAct/BioGRID) [PMID 30194290, 30639242]; RAB27A (BioGRID) [PMID 30442766]; RAB33A (BioGRID) [PMID 30639242]; RAB6A (IntAct/BioGRID) [PMID 30194290, 30639242]; RABGGTB (IntAct/BioGRID) [PMID 26186194, 28514442]; RABL3 (IntAct/BioGRID) [PMID 30194290, 30639242]; RACGAP1 (HPRD) [PMID 10655059]; RAF1 (BIND/IntAct/DIP/BioGRID/HPRD) [PMID 7766599, 8876196, 9488663, 10882715, 15705808, 18641128 and 8 more]; RALA (IntAct/BioGRID) [PMID 30194290, 30639242]; RALGPS2 (IntAct/BioGRID) [PMID 30194290]; RAP1BL (IntAct) [PMID 30194290].
NRAS interacts with RAP1GDS1 (IntAct/BioGRID/HPRD) [PMID 11948427, 30194290, 32296183]; RAP2C (IntAct/BioGRID) [PMID 30194290]; RAPGEF6 (IntAct/BioGRID) [PMID 30194290, 30442766]; RASA1 (IntAct/BioGRID) [PMID 24412244, 34407391]; RASAL2 (BioGRID) [PMID 30639242]; RASGRP2 (HPRD) [PMID 10918068]; RASSF5 (HPRD) [PMID 9488663]; RDH13 (IntAct) [PMID 34591642]; RELL1 (IntAct/BioGRID) [PMID 30194290, 30639242]; RER1 (IntAct/BioGRID) [PMID 30194290]; RFT1 (IntAct/BioGRID) [PMID 30194290]; RGL1 (BioGRID) [PMID 33961781]; RGL2 (IntAct/BioGRID) [PMID 21988832, 34591642]; RGL3 (IntAct/BioGRID) [PMID 32296183]; RHBDD2 (IntAct/BioGRID) [PMID 30194290]; RHBDF1 (BioGRID) [PMID 30639242]; RHBDF2 (BioGRID) [PMID 30639242]; RHOA (IntAct) [PMID 30194290]; RICTOR (BioGRID) [PMID 30442766, 30639242]; RIN1 (IntAct/BioGRID) [PMID 28514442, 32296183, 33961781, 34591642]; RIN2 (IntAct) [PMID 34591642]; RMDN1 (IntAct) [PMID 34591642]; RNASEH2B (BioGRID) [PMID 22939629]; RNF185 (IntAct/BioGRID) [PMID 30194290]; ROBO1 (IntAct/BioGRID) [PMID 30194290].
NRAS interacts with ROCK1 (BioGRID) [PMID 30442766, 30639242]; ROCK2 (BioGRID) [PMID 30442766, 30639242]; ROR1 (IntAct/BioGRID) [PMID 30194290]; ROR2 (BioGRID) [PMID 30442766]; RP2 (IntAct/BioGRID) [PMID 30194290, 30639242]; RPL36AL (BioGRID) [PMID 30639242]; RPL39L (BioGRID) [PMID 30639242]; RPN2 (BioGRID) [PMID 36168628]; RPS20 (IntAct/BioGRID) [PMID 18230642, 18624398]; RPS27A (IntAct) [PMID 30194290]; RPS6KA1 (BioGRID) [PMID 30442766]; RRAGC (IntAct/BioGRID) [PMID 30194290]; RTN1 (IntAct/BioGRID) [PMID 28514442]; S100A16 (IntAct) [PMID 30194290]; SAMSN1 (BioGRID) [PMID 30442766]; SAR1A (IntAct/BioGRID) [PMID 30194290, 34591642]; SBF1 (BioGRID) [PMID 30442766]; SC5D (IntAct/BioGRID) [PMID 30194290]; SCAMP1 (IntAct/BioGRID) [PMID 30194290, 30639242]; SCAMP3 (IntAct/BioGRID) [PMID 30194290]; SCARB1 (IntAct/BioGRID) [PMID 30194290, 30639242]; SCARF2 (BioGRID) [PMID 30639242]; SCD (IntAct/BioGRID) [PMID 30194290]; SCGB2A1 (BioGRID) [PMID 33961781]; SCRIB (BioGRID) [PMID 30442766].
NRAS interacts with SCYL3 (BioGRID) [PMID 30639242]; SEC22B (IntAct/BioGRID) [PMID 30194290]; SEC23IP (IntAct/BioGRID) [PMID 30194290]; SEC61B (IntAct) [PMID 30194290]; SELENOS (IntAct/BioGRID) [PMID 30194290]; SEMA4C (IntAct/BioGRID) [PMID 30194290, 30442766, 30639242]; SEMA4D (IntAct/BioGRID) [PMID 30194290]; SEMA6A (BioGRID) [PMID 30639242]; SENP1 (IntAct) [PMID 30194290]; SEPTIN11 (BioGRID) [PMID 30442766]; SEPTIN5 (BioGRID) [PMID 30442766]; SEPTIN6 (BioGRID) [PMID 30442766]; SEPTIN7 (BioGRID) [PMID 30442766]; SEPTIN8 (BioGRID) [PMID 30442766]; SEPTIN9 (BioGRID) [PMID 30442766]; SERBP1 (BioGRID) [PMID 33961781]; SFRP4 (IntAct/BioGRID) [PMID 24412244]; SFT2D1 (IntAct/BioGRID) [PMID 30194290]; SHISA2 (IntAct/BioGRID) [PMID 30194290, 30639242]; SHOC2 (HPRD) [PMID 9674433]; SIRPA (IntAct/BioGRID) [PMID 30194290]; SLC12A2 (IntAct/BioGRID) [PMID 30194290, 30442766, 30639242]; SLC12A4 (BioGRID) [PMID 30442766]; SLC12A7 (BioGRID) [PMID 30442766, 30639242]; SLC16A1 (IntAct/BioGRID) [PMID 30194290, 30442766, 35271311].
NRAS interacts with SLC19A1 (IntAct/BioGRID) [PMID 30194290, 30639242]; SLC1A3 (IntAct/BioGRID) [PMID 30194290]; SLC1A4 (BioGRID) [PMID 30639242]; SLC1A5 (IntAct/BioGRID) [PMID 30194290, 30442766, 30639242]; SLC20A1 (IntAct/BioGRID) [PMID 30194290]; SLC23A2 (IntAct/BioGRID) [PMID 30194290]; SLC29A1 (IntAct/BioGRID) [PMID 30194290]; SLC2A3 (BioGRID) [PMID 30442766]; SLC30A1 (IntAct/BioGRID) [PMID 30194290, 30442766, 30639242]; SLC30A5 (IntAct/BioGRID) [PMID 30194290]; SLC30A6 (IntAct/BioGRID) [PMID 30194290]; SLC30A7 (IntAct/BioGRID) [PMID 30194290]; SLC33A1 (IntAct/BioGRID) [PMID 30194290]; SLC35A2 (IntAct/BioGRID) [PMID 30194290, 30639242]; SLC35E1 (IntAct/BioGRID) [PMID 30194290]; SLC37A3 (IntAct/BioGRID) [PMID 28514442]; SLC38A1 (IntAct/BioGRID) [PMID 30194290, 30639242]; SLC38A2 (IntAct/BioGRID) [PMID 30194290]; SLC39A10 (IntAct/BioGRID) [PMID 30194290, 30442766, 30639242]; SLC39A12 (IntAct/BioGRID) [PMID 28514442]; SLC39A14 (IntAct/BioGRID) [PMID 30194290, 30639242]; SLC39A6 (IntAct/BioGRID) [PMID 30194290]; SLC3A2 (IntAct/BioGRID) [PMID 30194290, 30442766]; SLC4A2 (IntAct/BioGRID) [PMID 30194290, 30639242]; SLC4A7 (IntAct/BioGRID) [PMID 30194290, 30442766, 30639242].
NRAS interacts with SLC4A8 (IntAct/BioGRID) [PMID 28514442]; SLC5A3 (IntAct/BioGRID) [PMID 30194290]; SLC6A15 (IntAct/BioGRID) [PMID 30194290, 30639242]; SLC6A6 (IntAct/BioGRID) [PMID 30194290]; SLC6A8 (IntAct/BioGRID) [PMID 30194290, 30639242]; SLC6A9 (IntAct/BioGRID) [PMID 30194290]; SLC7A1 (IntAct/BioGRID) [PMID 30194290]; SLC7A11 (IntAct/BioGRID) [PMID 30194290, 30639242]; SLC7A2 (IntAct/BioGRID) [PMID 30194290, 30639242]; SLC7A5 (IntAct/BioGRID) [PMID 30194290]; SLC9A1 (IntAct/BioGRID) [PMID 30194290, 30639242]; SLCO4A1 (BioGRID) [PMID 30639242]; SLITRK2 (BioGRID) [PMID 30639242]; SLITRK3 (BioGRID) [PMID 30639242]; SLITRK4 (BioGRID) [PMID 30639242]; SLITRK5 (IntAct/BioGRID) [PMID 30194290]; SMAD1 (IntAct/BioGRID) [PMID 24412244]; SMAD4 (BIND/HPRD) [PMID 15761153]; SMURF2 (BIND/HPRD) [PMID 15761153]; SNAP23 (IntAct/BioGRID) [PMID 30194290, 30639242]; SNAP47 (IntAct/BioGRID) [PMID 30194290]; SNRNP27 (BioGRID) [PMID 30639242]; SNX3 (IntAct) [PMID 30194290]; SNX5 (BioGRID) [PMID 30442766]; SNX6 (BioGRID) [PMID 30442766].
NRAS interacts with SOAT1 (IntAct/BioGRID) [PMID 30194290, 34591642]; SOS1 (BioGRID) [PMID 34407391]; SPATS2 (BioGRID) [PMID 22939629]; SPCS1 (IntAct/BioGRID) [PMID 30194290]; SPCS2 (IntAct/BioGRID) [PMID 30194290]; SPECC1 (IntAct/BioGRID) [PMID 30194290]; SPG21 (IntAct/BioGRID) [PMID 30194290]; SPRY4 (IntAct/BioGRID) [PMID 30194290, 30442766, 30639242]; SPTA1 (BioGRID) [PMID 30442766]; SPTAN1 (BioGRID) [PMID 30442766]; SPTBN1 (BioGRID) [PMID 30442766]; SPTBN2 (IntAct/BioGRID) [PMID 30194290, 30639242]; SRC (IntAct/BioGRID) [PMID 30194290, 30639242]; SRI (IntAct/BioGRID) [PMID 18230642, 18624398]; SRPRA (IntAct/BioGRID) [PMID 30194290]; SRPRB (IntAct/BioGRID) [PMID 30194290]; SSR1 (IntAct/BioGRID) [PMID 30194290]; STEAP3 (IntAct/BioGRID) [PMID 30194290, 30442766, 30639242, 34591642]; STIM1 (IntAct/BioGRID) [PMID 30194290]; STOM (IntAct/BioGRID) [PMID 30194290]; STT3B (IntAct/BioGRID) [PMID 30194290]; STX10 (IntAct/BioGRID) [PMID 30194290, 30639242]; STX12 (IntAct/BioGRID) [PMID 30194290, 30639242]; STX17 (IntAct/BioGRID) [PMID 24412244]; STX18 (IntAct/BioGRID) [PMID 30194290].
NRAS interacts with STX3 (IntAct/BioGRID) [PMID 30194290, 30442766]; STX6 (IntAct/BioGRID) [PMID 30194290, 30639242]; STX7 (IntAct/BioGRID) [PMID 30194290, 30639242]; STX8 (IntAct) [PMID 30194290]; STXBP3 (IntAct/BioGRID) [PMID 30194290, 30639242]; STXBP6 (IntAct) [PMID 30194290]; SURF4 (IntAct/BioGRID) [PMID 30194290]; SUSD5 (IntAct/BioGRID) [PMID 30194290]; SYAP1 (IntAct/BioGRID) [PMID 30194290]; SYTL4 (IntAct/BioGRID) [PMID 30194290, 30442766]; TACC1 (IntAct/BioGRID) [PMID 30194290]; TAF2 (BioGRID) [PMID 30639242]; TAF7 (IntAct/BioGRID) [PMID 30194290]; TANC1 (BioGRID) [PMID 30639242]; TAOK3 (BioGRID) [PMID 30442766]; TBC1D10A (IntAct) [PMID 30194290]; TBC1D22B (BioGRID) [PMID 30639242]; TBC1D5 (BioGRID) [PMID 30639242]; TBL2 (IntAct/BioGRID) [PMID 30194290]; TCP1 (IntAct/BioGRID) [PMID 30194290]; TDRD7 (IntAct/BioGRID) [PMID 24412244]; TFAM (IntAct/BioGRID) [PMID 30194290]; TFRC (IntAct/BioGRID) [PMID 30194290, 30442766]; TGOLN2 (IntAct/BioGRID) [PMID 30194290]; THRB (IntAct/BioGRID) [PMID 28514442].
NRAS interacts with TIAM1 (IntAct/BioGRID) [PMID 30194290]; TMCO1 (IntAct/BioGRID) [PMID 30194290]; TMED8 (IntAct) [PMID 30194290]; TMEM109 (IntAct/BioGRID) [PMID 30194290]; TMEM115 (IntAct/BioGRID) [PMID 30194290]; TMEM161A (IntAct/BioGRID) [PMID 30194290]; TMEM165 (IntAct/BioGRID) [PMID 30194290]; TMEM185A (IntAct/BioGRID) [PMID 26186194, 28514442]; TMEM199 (IntAct) [PMID 30194290]; TMEM209 (IntAct/BioGRID) [PMID 30194290]; TMEM214 (IntAct/BioGRID) [PMID 30194290]; TMEM230 (IntAct/BioGRID) [PMID 30194290]; TMEM237 (IntAct/BioGRID) [PMID 30194290, 30639242]; TMEM51 (IntAct/BioGRID) [PMID 30194290, 30639242]; TMEM87A (IntAct/BioGRID) [PMID 30194290, 30639242]; TMEM9 (IntAct/BioGRID) [PMID 30194290]; TMPO (IntAct) [PMID 30194290]; TMX1 (IntAct) [PMID 30194290]; TMX4 (IntAct) [PMID 30194290]; TNFAIP8 (IntAct/BioGRID) [PMID 30194290]; TNIK (BioGRID) [PMID 30442766, 30639242]; TOMM22 (IntAct) [PMID 30194290]; TOR1AIP1 (IntAct/BioGRID) [PMID 30194290]; TOR1AIP2 (IntAct/BioGRID) [PMID 30194290]; TP53I11 (IntAct/BioGRID) [PMID 30194290].
NRAS interacts with TPD52L2 (IntAct/BioGRID) [PMID 30194290, 30442766, 35831314]; TRABD (IntAct) [PMID 34591642]; TRAF7 (BioGRID) [PMID 34215617]; TRIM67 (BioGRID) [PMID 36215168]; TRIP11 (IntAct/BioGRID) [PMID 30194290]; TRMO (IntAct/BioGRID) [PMID 24412244]; TRPM4 (BioGRID) [PMID 30639242]; TRPM7 (BioGRID) [PMID 30639242]; TRPV2 (BioGRID) [PMID 30442766]; TTC4 (BioGRID) [PMID 30639242]; TUBB3 (BioGRID) [PMID 30442766]; TULP3 (IntAct/BioGRID) [PMID 30194290]; TYMS (IntAct/BioGRID) [PMID 30194290]; UACA (IntAct/BioGRID) [PMID 30194290, 30639242]; UBE2J1 (IntAct) [PMID 30194290]; UBIAD1 (IntAct/BioGRID) [PMID 30194290, 30639242]; UBXN4 (IntAct) [PMID 30194290]; UBXN8 (IntAct/BioGRID) [PMID 30194290]; UNC5B (IntAct/BioGRID) [PMID 30194290]; USE1 (IntAct/BioGRID) [PMID 30194290]; USP32 (BioGRID) [PMID 30639242]; USP33 (IntAct/BioGRID) [PMID 30194290]; USP6NL (IntAct/BioGRID) [PMID 30194290, 30639242]; VAMP2 (IntAct/BioGRID) [PMID 30194290]; VAMP3 (IntAct/BioGRID) [PMID 30194290, 30442766, 30639242].
NRAS interacts with VAMP4 (IntAct/BioGRID) [PMID 30194290]; VAMP7 (IntAct/BioGRID) [PMID 30194290]; VAMP8 (BioGRID) [PMID 30442766]; VANGL1 (IntAct/BioGRID) [PMID 30194290, 30639242]; VANGL2 (IntAct/BioGRID) [PMID 30194290, 30639242]; VAPA (IntAct) [PMID 30194290]; VAPB (IntAct) [PMID 30194290]; VAT1 (IntAct/BioGRID) [PMID 22939629, 30194290]; VEZT (IntAct/BioGRID) [PMID 30194290]; VKORC1L1 (IntAct/BioGRID) [PMID 30194290]; VPS13B (BioGRID) [PMID 30639242]; VPS33A (IntAct/BioGRID) [PMID 30194290]; VPS45 (IntAct/BioGRID) [PMID 30194290]; VPS51 (BioGRID) [PMID 30639242]; VPS54 (IntAct/BioGRID) [PMID 30194290]; VRK2 (IntAct) [PMID 30194290]; VTI1B (IntAct) [PMID 30194290]; WASL (BioGRID) [PMID 30639242]; WDR20 (IntAct/BioGRID) [PMID 30194290, 30639242]; WDR44 (BioGRID) [PMID 30442766]; WDR6 (IntAct/BioGRID) [PMID 30194290]; WDR76 (BioGRID) [PMID 30655611]; WDR77 (BioGRID) [PMID 30442766]; WLS (IntAct/BioGRID) [PMID 30194290]; XPA (IntAct/BioGRID) [PMID 24412244].
NRAS interacts with XPR1 (IntAct/BioGRID) [PMID 30194290]; YES1 (IntAct/BioGRID) [PMID 30194290, 30639242]; YIF1A (IntAct/BioGRID) [PMID 30194290]; YKT6 (IntAct/BioGRID) [PMID 30194290, 30442766, 30639242]; ZDHHC13 (IntAct/BioGRID) [PMID 30194290, 30639242]; ZDHHC18 (IntAct/BioGRID) [PMID 30194290]; ZDHHC20 (IntAct/BioGRID) [PMID 30194290]; ZDHHC5 (IntAct/BioGRID) [PMID 30194290, 30639242]; ZDHHC8 (IntAct/BioGRID) [PMID 30194290, 30639242]; ZFPL1 (IntAct/BioGRID) [PMID 30194290].